# B4GALT4-AS1

Organism: Homo sapiens
Source: Enrichr library lncHUB lncRNA Co-Expression
Set type: genes whose expression correlates most with the named gene across public RNA-seq samples
Resource: https://amp.pharm.mssm.edu/lnchub/

Genes (100):
- PARD3 (par-3 family cell polarity regulator)
- KPNA1 (karyopherin subunit alpha 1)
- TFG (trafficking from ER to golgi regulator)
- RAB10 (RAB10, member RAS oncogene family)
- ABCC1 (ATP binding cassette subfamily C member 1 (ABCC1 blood group))
- SELENOI (selenoprotein I)
- GTF2E1 (general transcription factor IIE subunit 1)
- TFRC (transferrin receptor)
- TUFT1 (tuftelin 1)
- ADAM17 (ADAM metallopeptidase domain 17)
- SRXN1 (sulfiredoxin 1)
- UMPS (uridine monophosphate synthetase)
- LRRC1 (leucine rich repeat containing 1)
- SACK1B (scaffolding CK1 anchoring protein B)
- ATP2A2 (ATPase sarcoplasmic/endoplasmic reticulum Ca2+ transporting 2)
- DVL3 (dishevelled segment polarity protein 3)
- ARHGEF35 (Rho guanine nucleotide exchange factor 35)
- RNF168 (ring finger protein 168)
- ACAP2 (ArfGAP with coiled-coil, ankyrin repeat and PH domains 2)
- UPK1B (uroplakin 1B)
- MFN1 (mitofusin 1)
- CORO2A (coronin 2A)
- ZFP64 (ZFP64 zinc finger protein)
- F11R (F11 receptor)
- CAPN1 (calpain 1)
- PIK3R4 (phosphoinositide-3-kinase regulatory subunit 4)
- OPA1 (OPA1 mitochondrial dynamin like GTPase)
- EIF4G1 (eukaryotic translation initiation factor 4 gamma 1)
- RYK (receptor like tyrosine kinase)
- GSK3B (glycogen synthase kinase 3 beta)
- RSRC1 (arginine and serine rich coiled-coil 1)
- CYP2S1 (cytochrome P450 family 2 subfamily S member 1)
- PKP1 (plakophilin 1)
- CD9 (CD9 molecule)
- SDC1 (syndecan 1)
- TRIM16 (tripartite motif containing 16)
- KCMF1 (potassium channel modulatory factor 1)
- TLCD3A (TLC domain containing 3A)
- TP63 (tumor protein p63)
- TMTC3 (transmembrane O-mannosyltransferase targeting cadherins 3)
- KLF3 (KLF transcription factor 3)
- PDCD10 (programmed cell death 10)
- GFM1 (G elongation factor mitochondrial 1)
- RAPGEFL1 (Rap guanine nucleotide exchange factor like 1)
- TMEM39A (transmembrane protein 39A)
- CTNND1 (catenin delta 1)
- ZDHHC5 (zDHHC palmitoyltransferase 5)
- LSG1 (large 60S subunit nuclear export GTPase 1)
- TBCCD1 (TBCC domain containing 1)
- LAD1 (ladinin 1)
- ARHGEF5 (Rho guanine nucleotide exchange factor 5)
- INAVA (innate immunity activator)
- GMPS (guanosine monophosphate synthase)
- JOSD1 (Josephin domain containing 1)
- KCNK1 (potassium two pore domain channel subfamily K member 1)
- TMEM41A (transmembrane protein 41A)
- CPOX (coproporphyrinogen oxidase)
- B4GALT4 (beta-1,4-galactosyltransferase 4)
- FRRS1 (ferric chelate reductase 1)
- GCLC (glutamate-cysteine ligase catalytic subunit)
- PLD1 (phospholipase D1)
- NFE2L2 (NFE2 like bZIP transcription factor 2)
- DBR1 (debranching RNA lariats 1)
- RAET1L (retinoic acid early transcript 1L)
- SLC49A4 (solute carrier family 49 member 4)
- TOPBP1 (DNA topoisomerase II binding protein 1)
- ADH7 (alcohol dehydrogenase 7 (class IV), mu or sigma polypeptide)
- KLF5 (KLF transcription factor 5)
- BICD2 (BICD cargo adaptor 2)
- ABCC5 (ATP binding cassette subfamily C member 5)
- GRHL3 (grainyhead like transcription factor 3)
- MCM2 (minichromosome maintenance complex component 2)
- PGD (phosphogluconate dehydrogenase)
- KPNA4 (karyopherin subunit alpha 4)
- XXYLT1 (xyloside xylosyltransferase 1)
- ECT2 (epithelial cell transforming 2)
- PSMD11 (proteasome 26S subunit, non-ATPase 11)
- TMPRSS4 (transmembrane serine protease 4)
- NAA50 (N-alpha-acetyltransferase 50, NatE catalytic subunit)
- ATP11B (ATPase phospholipid transporting 11B (putative))
- NECTIN1 (nectin cell adhesion molecule 1)
- HAS3 (hyaluronan synthase 3)
- ABCA13 (ATP binding cassette subfamily A member 13)
- DLG1 (discs large MAGUK scaffold protein 1)
- ATP1B3 (ATPase Na+/K+ transporting subunit beta 3)
- PAK2 (p21 (RAC1) activated kinase 2)
- DIPK2A (divergent protein kinase domain 2A)
- METAP1 (methionyl aminopeptidase 1)
- ACTL6A (actin like 6A)
- NSUN3 (NOP2/Sun RNA methyltransferase 3)
- PSMD2 (proteasome 26S subunit ubiquitin receptor, non-ATPase 2)
- PCYT1A (phosphate cytidylyltransferase 1A, choline)
- MAPK6 (mitogen-activated protein kinase 6)
- QTRT2 (queuine tRNA-ribosyltransferase accessory subunit 2)
- DHX36 (DEAH-box helicase 36)
- SLC35G1 (solute carrier family 35 member G1)
- POLQ (DNA polymerase theta)
- IQCB1 (IQ motif containing B1)
- PERP (p53 apoptosis effector related to PMP22)
- PRPF4 (pre-mRNA splicing tri-snRNP complex factor PRPF4)
